Organism: Arabidopsis thaliana
Source: Gene Ontology annotations
Aspect: biological process
Evidence codes: IEA electronic annotation

Genes annotated directly (1):
- SUC9 (sucrose-proton symporter 9): involved in, IEA

GO term: arbutin transport
The directed movement of arbutin, a glycoside found in the bearberry and related plants which has been used to treat urinary-tract diseases, into, out of or within a cell, or between cells, by means of some agent such as a transporter or pore.
Identifier: GO:0042949
Parent terms: is a beta-glucoside transport
